Organism: Bos taurus
Source: Gene Ontology annotations
Aspect: molecular function
Evidence codes: IBA biological aspect of ancestor; IEA electronic annotation

Genes annotated directly (2):
- GCLC: enables, IEA; IBA
- GCLM: contributes to, IEA

GO term: glutamate-cysteine ligase activity
Catalysis of the reaction: L-cysteine + L-glutamate + ATP = L-gamma-glutamyl-L-cysteine + ADP + 2 H+ + phosphate.
Identifier: GO:0004357
Parent terms: is a acid-amino acid ligase activity
